Relations of Homo sapiens OR10G3 in curated interaction databases, through Pathway Commons

OR10G3 interacts with BAG3 (BioGRID) [PMID 23824909].